hermaphrodite genitalia development (GO:0040035)
Caenorhabditis elegans, WormEnrichr library Coexpression Predicted GO Biological Process 2018

Set type: genes predicted for the term from their co-expression with genes already linked to it

Genes (200):
aat-3, afd-1, agef-1, ain-2, ajm-1, ama-1, apa-2, atg-2, B0198.3, C14B9.2, cam-1, cbp-1, cdc-25.2, cdh-3, cdh-4, ced-11, ceh-20, cfi-1, chd-3, che-3, clec-78, cls-3, cmtr-1, cnt-2, coh-1,
col-99, crb-1, csk-1, cst-2, daf-1, daf-2, daf-3, daf-8, ddr-1, deb-1, dep-1, dgn-1, dlg-1, dpy-22, dpy-23, dpy-27, dys-1, ebax-1, ebp-1, eef-1A.2, efn-4, egl-10, egl-19, egl-27, egl-44,
elks-1, epg-5, epg-7, epi-1, eps-8, etr-1, gck-4, gei-4, gex-2, git-1, gpb-1, grdn-1, grh-1, hbl-1, hda-4, hecd-1, hgap-2, hlb-1, hmp-1, hmr-1, hpo-11, hsp-3, hst-3.2, jac-1, jmjd-3.1,
kpc-1, lam-1, lam-2, ldb-1, let-413, let-418, let-526, let-711, let-765, let-805, lgl-1, lin-13, lin-14, lin-17, lin-59, lrch-1, lrk-1, lrp-1, lrp-2, mab-20, madd-2, magi-1, mca-3, mec-8, mel-11,
mig-10, mig-15, mig-6, mrck-1, mrp-1, myrf-2, nhr-25, nid-1, nsy-1, nurf-1, par-1, pat-3, pdi-2, pezo-1, pha-1, pha-4, phkb-1, pkn-1, plx-1, plx-2, pop-1, pqn-80, prp-8, pry-1, ptp-3,
ptrn-1, pxn-2, R09E10.5, rbc-1, rho-1, rpm-1, sam-10, sax-3, sax-7, sca-1, sdc-3, sdn-1, sea-2, sec-15, sec-16A.2, sel-2, set-16, set-26, sfa-1, shn-1, slo-1, sma-1, sma-9, snrp-200, sop-2,
sor-1, spat-3, spc-1, sptf-3, src-1, ssl-1, sup-26, sup-37, syd-2, syg-1, syg-2, T04B8.5, tam-1, tbc-11, ten-1, tftc-1, tln-1, toca-1, tol-1, top-2, trr-1, tub-2, uggt-1, unc-116, unc-33,
unc-34, unc-40, unc-44, unc-5, unc-51, unc-53, unc-68, unc-70, unc-73, unc-83, unc-84, uso-1, vab-1, vab-10, vab-19, vav-1, ver-3, vps-11, vps-50, wnk-1, xrn-1, zag-1, zfh-2, zfp-1, zoo-1
